# PMC2662368__F2

Organism: Homo sapiens
Source: Harmonizome dataset PFOCR Pathway Figure Associations 2024
Set type: pathway
Association: protein-pathway associations extracted from figures in published literature
Measurement: association by literature curation

T cell differentiation proceeds along distinct pathways following antigen presentation by DCs (Pathway Figure Optical Character Recognition, )

Genes (9):
AHR, CD4, FOXP3, GATA3, IFNG, IL10, STAT3, STAT4, STAT6

Study: PMC2662368
Link: https://pfocr.wikipathways.org/figures/PMC2662368__F2.html
